Organism: Homo sapiens
Source: CellMarker 2.0
Tissue: Blood vessel
Condition: normal

Marker genes (1):
- ADGRE1 (adhesion G protein-coupled receptor E1): reported as EMR1; experiment (PMID 33144181)

Cell type: Eosinophil, Blood vessel
Cell Ontology: CL:0000771
Papers: Meta-analysis of global and high throughput public gene array data for robust vascular gene expression discovery in chronic rhinosinusitis: Implications in controlled release. Journal of controlled release : official journal of the Controlled Release 2020 (PMID 33144181)
